TMEM161A (Homo sapiens): relations recorded in curated interaction databases

TMEM161A interacts with ADGRE5 (BioGRID) [PMID 33961781]; AGTR1 (IntAct/BioGRID) [PMID 28298427]; APEX1 (BioGRID) [PMID 28986522]; ARMC6 (IntAct/BioGRID) [PMID 26496610]; ATG9A (BioGRID) [PMID 34369648]; ATL3 (IntAct/BioGRID) [PMID 26496610]; ATP2A1 (BioGRID) [PMID 34079125]; ATP2A3 (BioGRID) [PMID 33961781]; ATP5F1C (BioGRID) [PMID 33961781]; ATP5PF (BioGRID) [PMID 33961781]; C5AR1 (BioGRID) [PMID 33961781]; CCDC47 (BioGRID) [PMID 35271311]; CCNF (BioGRID) [PMID 36114006]; CCR2 (IntAct/BioGRID) [PMID 28298427]; CFTR (IntAct) [PMID 26618866]; CHRM5 (IntAct/BioGRID) [PMID 28298427]; CLEC2D (BioGRID) [PMID 33961781]; CSK (IntAct/BioGRID) [PMID 31980649]; ELK1 (IntAct/BioGRID) [PMID 31980649]; ESR1 (IntAct/BioGRID) [PMID 31527615]; ESR2 (BioGRID) [PMID 29509190]; F2RL1 (IntAct/BioGRID) [PMID 28298427]; FHIP1A (IntAct) [PMID 34882091]; GNRHR (IntAct/BioGRID) [PMID 28298427]; GPR173 (BioGRID) [PMID 33961781].
TMEM161A interacts with GPR182 (BioGRID) [PMID 33961781]; GPR35 (IntAct/BioGRID) [PMID 28298427, 33961781]; GPR37 (IntAct/BioGRID) [PMID 28298427]; GPR45 (BioGRID) [PMID 33961781]; HDAC6 (IntAct/BioGRID) [PMID 26496610]; HNF4A (BIND) [PMID 14988562]; HRAS (IntAct/BioGRID) [PMID 30194290]; KCNK4 (BioGRID) [PMID 33961781]; KRAS (IntAct/BioGRID) [PMID 30194290]; LGALS3BP (IntAct/BioGRID) [PMID 26496610]; MYC (IntAct/BioGRID) [PMID 26496610]; MYO5C (IntAct/BioGRID) [PMID 26496610]; NR1H2 (BIND/BioGRID/HPRD) [PMID 15604093]; NR1H3 (BIND/BioGRID/HPRD) [PMID 15604093]; NRAS (IntAct/BioGRID) [PMID 30194290]; ONECUT1 (BIND) [PMID 14988562]; OPALIN (BioGRID) [PMID 33961781]; OTULINL (BioGRID) [PMID 31056421]; OXTR (IntAct/BioGRID) [PMID 28298427]; P2RY1 (BioGRID) [PMID 33961781]; P2RY2 (BioGRID) [PMID 33961781]; PAK1 (IntAct/BioGRID) [PMID 31980649]; PDPK1 (IntAct/BioGRID) [PMID 31980649]; POMK (IntAct/BioGRID) [PMID 32707033]; PTGER4 (IntAct/BioGRID) [PMID 28298427].
TMEM161A interacts with RAB7A (BioGRID) [PMID 34432599]; RAF1 (IntAct/BioGRID) [PMID 31980649]; REEP5 (BioGRID) [PMID 33961781]; RPN1 (BioGRID) [PMID 34079125]; S1PR4 (BioGRID) [PMID 33961781]; SEC61B (BioGRID) [PMID 34079125]; SEC62 (BioGRID) [PMID 34079125]; SLC22A2 (BioGRID) [PMID 31318583]; SLC2A1 (BioGRID) [PMID 33961781]; SPPL2B (BioGRID) [PMID 33961781]; STOM (IntAct/BioGRID) [PMID 27173435]; TCTN2 (IntAct/BioGRID) [PMID 26638075]; TGOLN2 (BioGRID) [PMID 35696571]; TM9SF4 (IntAct/BioGRID) [PMID 26496610]; TMED9 (BioGRID) [PMID 33961781]; TRIM25 (BioGRID) [PMID 29117863]; TSPAN15 (BioGRID) [PMID 33961781]; VIPR1 (BioGRID) [PMID 33961781]; VIPR2 (BioGRID) [PMID 33961781]; YIPF5 (IntAct/BioGRID) [PMID 26496610].